Organism: Schizosaccharomyces pombe
Source: GenAge model organisms

Genes (1):
- pka1 (cAMP-dependent protein kinase catalytic subunit Pka1): manipulation: lifespan increase

Gene set: Unannotated genes
